Organism: Homo sapiens
Source: PanelApp Australia gene panels (green: diagnostic grade; amber: borderline; red: low evidence) (part 1 of 4)

Genes on the panel (696):
- ABCB7: green, (x-linked; Anemia, sideroblastic, with ataxia, MIM# 301310) PMID:10196363
- ACD: green, (both monoallelic and biallelic; telomere syndrome MONDO:0100137; dyskeratosis congenita, autosomal dominant 6 MONDO:0014690) PMID:27807141 PMID:31515401
- ACP5 (acid phosphatase 5, tartrate resistant): green, (biallelic; Spondyloenchondrodysplasia with immune dysregulation, MIM#	607944; Short stature) PMID:26951490 PMID:21217755; (unknown)
- ACTB (actin beta): green, (monoallelic; Thrombocytopenia 8, with dysmorphic features and developmental delay, MIM# 620475) | amber, (monoallelic; Baraitser-Winter syndrome 1, MIM# 243310)
- ADA: green, (biallelic; Severe combined immunodeficiency due to ADA deficiency, MIM# 102700; MONDO:0007064) PMID:3007108 PMID:3475710; (unknown)
- ADA2: green, (biallelic; Vasculitis, autoinflammation, immunodeficiency, and hematologic defects syndrome MIM#615688; common variable immunodeficiency) PMID:26922074 PMID:29963054; (unknown); (biallelic; Vasculitis, autoinflammation, immunodeficiency, and hematologic defects syndrome	MIM#615688) PMID:39060684 PMID:29271561; (both monoallelic and biallelic; Vasculitis, autoinflammation, immunodeficiency, and haematologic defects syndrome, MIM# 615688) PMID:24552284 PMID:24552285
- ADAM17: green, (biallelic; Inflammatory skin and bowel disease, neonatal, 1, MIM# 614328; Recurrent infections) PMID:22010916 PMID:29560122
- ADAR: green, (biallelic; Aicardi-Goutieres syndrome 6, MIM#	615010); (unknown)
- ADH5: green, (biallelic; AMED syndrome, digenic, MIM# 619151; Aplastic anaemia) PMID:33147438
- AICDA: green, (biallelic; Immunodeficiency with hyper-IgM, type 2, MIM# 605258) PMID:11007475; (unknown)
- AIRE: green, (both monoallelic and biallelic; Autoimmune polyendocrinopathy syndrome , type I, with or without reversible metaphyseal dysplasia, MIM#240300); (biallelic; Autoimmune polyendocrinopathy syndrome , type I, with or without reversible metaphyseal dysplasia) PMID:37067225 PMID:23314667
- AK2: green, (biallelic; Reticular dysgenesis MIM# 267500; Combined immunodeficiency) PMID:19043417 PMID:19043416; (biallelic; Reticular dysgenesis, MIM# 267500; MONDO:0009973) PMID:19043416 PMID:19043417; (biallelic; Reticular dysgenesis MIM# 267500; MONDO:0009973) PMID:19043417 PMID:19043416
- ALAS2: green, (x-linked; Anemia, sideroblastic, 1, MIM# 300751) PMID:10029606
- ALPI: amber, (biallelic; Inflammatory bowel disease, MONDO:0005265, ALPI-related) PMID:29567797 PMID:32084423
- ALPK1 (alpha kinase 1): green, (monoallelic; Retinal dystrophy, optic nerve edema, splenomegaly, anhidrosis, and migraine headache (ROSAH) syndrome, MIM#614979; Periodic fever, aphthous stomatitis, pharyng) PMID:31053777 PMID:35868845
- AMFR: red, (monoallelic; Inborn error of immunity, MONDO:0003778, AMFR-related) PMID:38277122
- ANGPT1: amber, (monoallelic; Hereditary angioedema-5 (HAE5), MIM#619361) PMID:28601681 PMID:24852101
- ANKRD26: green, (monoallelic; Thrombocytopaenia 2, MIM# 188000) PMID:21211618
- ANKZF1: green, (monoallelic; Infantile-onset inflammatory bowel disease, MONDO:0005265, ANKZF1-related) PMID:28302725 PMID:36857589
- AP1M2: red, (biallelic; Inborn error of immunity, MONDO:0003778) PMID:41451456
- AP1S3: amber, (monoallelic; {Psoriasis 15, pustular, susceptibility to} 616106) PMID:24791904 PMID:27388993
- AP3B1: green, (unknown)
- AP3D1: green, (biallelic; Hermansky-Pudlak syndrome 10, MIM#	617050; Oculocutaneous albinism) PMID:26744459 PMID:9697856
- APOBEC2 (apolipoprotein B mRNA editing enzyme catalytic subunit 2): red, (biallelic; Inborn error of immunity, MONDO:0003778, APOBEC2-related) PMID:42247564
- APOL1: red, (monoallelic; {Glomerulosclerosis, focal segmental, 4, susceptibility to} 612551)
- ARF1: green, (monoallelic; Type 1 interferrinopathy of childhood, MONDO:0957408, ARF1 related)
- ARHGEF1: amber, (biallelic; Immunodeficiency 62, MIM#618459) PMID:32048120 PMID:30521495
- ARPC1B: green, (biallelic; Platelet abnormalities with eosinophilia and immune-mediated inflammatory disease	617718) PMID:28368018 PMID:33679784
- ARPC5: green, (biallelic; Immunodeficiency 133 with autoimmunity and autoinflammation, MIM# 620565) PMID:37349293 PMID:37382373; (biallelic; Immunodeficiency 133 with autoimmunity and autoinflammation	MIM#620565) PMID:37382373 PMID:37349293
- ASXL1: red, (biallelic; Combined immunodeficiency, MONDO:0015131, ASXL1-related) PMID:40742536
- ATAD3A: green, (both monoallelic and biallelic; inborn error of immunity MONDO:0003778; Harel-Yoon syndrome MONDO:0014958) PMID:34387651
- ATG4A: red, (x-linked; infectious meningitis MONDO:0004796) PMID:33310865
- ATG9A: red, (biallelic; Autophagy-associated immune dysregulation and hyperplasia) PMID:35838483
- ATM: green, (biallelic; Ataxia-telangiectasia MIM# 208900; Progressive T cell decrease, poor T-cell proliferation to mitogens) PMID:20301790 PMID:27884168
- ATP6AP1: green, (x-linked; Immunodeficiency 47, MIM# 300972; Hepatopathy) PMID:27231034
- B2M: amber, (biallelic; Immunodeficiency 43 MIM# 241600; Sinopulmonary infections) PMID:4186801 PMID:16549777
- BACH2: green, (monoallelic; Immunodeficiency 60, MIM#	618394; inflammatory bowel disease) PMID:28530713
- BCAS2: red, (monoallelic; Hyper IgM syndrome, MONDO:0003947, BCAS2-related) PMID:40585763
- BCL10: green, (biallelic; Immunodeficiency 37, MIM# 616098) PMID:25365219 PMID:32008135
- BCL11B: green, (monoallelic; Immunodeficiency 49, MIM#	617237; Intellectual developmental disorder with dysmorphic facies, speech delay, and T-cell abnormalities, MIM#	618092) PMID:29985992 PMID:27959755
- BIRC3: amber, (both monoallelic and biallelic; Inborn error of immunity, MONDO:0003778) PMID:42335979
- BLK: red, (monoallelic; Common variable immunodeficiency, MONDO:0015517) PMID:25926555
- BLM: green, (biallelic; Bloom Syndrome MIM# 210900; Short stature, dysmorphic facies) PMID:17407155 PMID:9285778
- BLNK: green, (biallelic; Agammaglobulinaemia 4, MIM# 613502) PMID:10583958 PMID:32194234
- BLOC1S6: green, (biallelic; Hermansky-Pudlak syndrome 9, MIM# 614171) PMID:32245340 PMID:33543539
- BRCA1 (BRCA1 DNA repair associated): green, (biallelic; Fanconi anemia, complementation group S, MIM#	617883) PMID:23269703 PMID:29133208
- BRCA2 (BRCA2 DNA repair associated): green, (biallelic; Fanconi anaemia, complementation group D1, MIM# 605724)
- BRIP1: green, (biallelic; Fanconi anaemia, complementation group J, MIM# 609054) PMID:27107905
- BTK: green, (unknown); (x-linked; Agammaglobulinaemia, X-linked 1, MIM# 300755; Isolated growth hormone deficiency, type III, with agammaglobulinaemia, MIM# 307200) PMID:8013627 PMID:7849697
- C1QA: green, (biallelic; C1q deficiency, MIM# 613652) PMID:9225968 PMID:21654842
- C1QB: green, (biallelic; C1q deficiency, MIM# 613652) PMID:2894352 PMID:17513176
- C1QC: green, (biallelic; C1q deficiency MIM#613652) PMID:21654842 PMID:8630118
- C1R: green, (both monoallelic and biallelic; Ehlers-Danlos syndrome, periodontal type 1, MONDO:0020684; Inborn error of immunity, MONDO:0003778) PMID:42251732 PMID:38923752
- C1S: green, (biallelic; C1s deficiency MIM#613783) PMID:19155518 PMID:20191570
- C2: green, (biallelic; C2 deficiency MIM#217000) PMID:16026838 PMID:8621452
- C2orf69: green, (biallelic; Combined oxidative phosphorylation deficiency-53 (COXPD53), MIM#619423) PMID:34038740 PMID:33945503
- C3: green, (biallelic; C3 deficiency MIM#613779) PMID:15781264 PMID:1944729
- C4A: amber, (biallelic; C4a deficiency MIM#614380; susceptibility systemic lupus erythematosus) PMID:22387014 PMID:22737222
- C4B: amber, (biallelic; susceptibility to autoimmune disease; C4B deficiency MIM#614379) PMID:34764957 PMID:12626442
- C5 (complement C5): green, (biallelic; C5 deficiency MIM#609536) PMID:23743184 PMID:15488949
- C6: green, (biallelic; C6 deficiency MIM#612446) PMID:23537992 PMID:24378253
- C7: green, (biallelic; C7 deficiency MIM#610102) PMID:22206826 PMID:20591074
- C8A: amber, (biallelic; C8 deficiency, type I MIM#613790) PMID:9759902 PMID:32769119
- C8B: green, (biallelic; C8 deficiency, type II MIM#613789)
- C8G: red, (unknown)
- C9: green, (biallelic; C9 deficiency MIM#613825) PMID:9570574 PMID:9703418
- CARD10: red, (biallelic; Immunodeficiency 89 and autoimmunity, MIM# 619632) PMID:32238915
- CARD11 (caspase recruitment domain family member 11): green, (both monoallelic and biallelic; Immunodeficiency 11A, autosomal recessive, MIM# 615206; Immunodeficiency 11B with atopic dermatitis, autosomal dominant, MIM# 617638) PMID:23561803 PMID:12818158; (unknown)
- CARD14: green, (monoallelic; Psoriasis 2, MIM# 602723) PMID:34118208 PMID:31286971
- CARD8: amber, (monoallelic; Inflammatory bowel disease-30, MIM#619079) PMID:29408806
- CARD9: green, (biallelic; Candidiasis, familial, 2, autosomal recessive, MIM# 212050; Predisposition to invasive fungal disease, MONDO:0008905) PMID:19864672 PMID:23335372
- CARMIL2: green, (biallelic; Early onset paediatric inflammatory bowel disease) PMID:33723309; (biallelic; Immunodeficiency 58, MIM#	618131) PMID:29479355 PMID:28112205
- CASP1 (caspase 1): red, (biallelic; Inborn error of immunity, MONDO:0003778, CASP1-related; Absent IL18 and lymphopenia but no clinical disease) PMID:41101739
- CASP10: amber, (monoallelic; Autoimmune lymphoproliferative syndrome, type II MIM#603909) PMID:34329798 PMID:34384744
- CASP4: red, (biallelic; Hereditary susceptibility to infection, MONDO:0015979, CASP4-related; Susceptibility to meliodiosis)
- CASP8: green, (biallelic; Autoimmune lymphoproliferative syndrome, type IIB  MIM#607271) PMID:12353035 PMID:25814141; (biallelic; Autoimmune lymphoproliferative syndrome, type IIB MIM#607271) PMID:12353035 PMID:25814141
- CBLB: green, (biallelic; Autoimmune disease, multisystem, infantile-onset, 3, MIM# 620430) PMID:36006710
- CCBE1: green, (biallelic; Hennekam lymphangiectasia- lymphoedema syndrome MIM# 235510; lymphangiectasia and lymphoedema) PMID:19935664 PMID:19911200
- CCR2: green, (biallelic; Polycystic lung disease MIM#219600) PMID:38157855
- CCR5: green, (monoallelic; {Hepatitis C virus, resistance to}	609532; {HIV infection, susceptibility/resistance to})
- CD19: green, (biallelic; Immunodeficiency, common variable, 3, MIM# 613493) PMID:16672701 PMID:17882224
- CD247: green, (biallelic; Immunodeficiency 25, MIM# 610163; Absent T cells) PMID:16672702
- CD27: green, (biallelic; Lymphoproliferative syndrome 2; CD27-deficiency MIM# 615122) PMID:22197273 PMID:22801960; (biallelic; Lymphoproliferative syndrome 2, MIM#	615122) PMID:22801960 PMID:22197273; (biallelic; Lymphoproliferative syndrome 2, MIM#	615122; Host response to EBV) PMID:22801960 PMID:22197273
- CD274: amber, (biallelic; Autoimmune disease, multisystem, infantile-onset, 5, MIM# 621235) PMID:38634869; (biallelic; Autoimmune disease, multisystem, infantile-onset, 5, MIM# 621235)
- CD28: amber, (biallelic; Immunodeficiency-123 with HPV-related verrucosis (IMD123), MIM#620901; isolated susceptibility to cutaneous  - and  -HPVs); (biallelic; Immunodeficiency-123 with HPV-related verrucosis (IMD123), MIM#620901) PMID:34214472
- CD3D: green, (biallelic; Immunodeficiency 19 MIM# 615617) PMID:14602880 PMID:15546002
- CD3E: green, (biallelic; Immunodeficiency 18 MIM# 615615) PMID:15546002 PMID:28597365
- CD3G: green, (unknown); (biallelic; Immunodeficiency 17, CD3 gamma deficient MIM# 615607; immune deficiency) PMID:2872416 PMID:1635567
- CD4: green, (biallelic; Immunodeficiency 79, MIM# 619238; Absence of CD4+ T cells) PMID:31781092 PMID:33471124
- CD40: green, (biallelic; Immunodeficiency with hyper-IgM, type 3, MIM#	606843) PMID:11675497 PMID:12915844
- CD40LG: green, (x-linked; Immunodeficiency, X-linked, with hyper-IgM MIM# 308230; Severe opportunistic infections (recurrent), idiopathic neutropaenia) PMID:7679801 PMID:7679206; (unknown)
- CD46: green, (unknown)
- CD48: amber, (monoallelic; Inborn error of immunity, MONDO:0003778, CD48-related) PMID:41984595
- CD55: green, (biallelic; Complement hyperactivation, angiopathic thrombosis, and protein-losing enteropathy, MIM#	226300) PMID:28657829 PMID:28657861
- CD59: green, (unknown)
- CD70: green, (biallelic; Lymphoproliferative syndrome 3, MIM#	618261) PMID:28011864 PMID:28011863; (biallelic; Lymphoproliferative syndrome 3, MIM#	618261; Host response to EBV) PMID:28011864
- CD79A: green, (biallelic; Agammaglobulinaemia 3, MIM#613501) PMID:29335801 PMID:31696364
- CD79B (CD79b molecule): green, (biallelic; Agammaglobulinaemia 6, MIM# 612692) PMID:17709424 PMID:17675462
- CD81: green, (biallelic; Immunodeficiency, common variable, 6, MIM# 613496) PMID:20237408 PMID:35849269
- CD8A: amber, (biallelic; CD8 deficiency, familial, MIM# 608957) PMID:11435463 PMID:17658607
- CDAN1 (codanin 1): green, (biallelic; Dyserythropoietic anemia, congenital, type Ia, 224120) PMID:32518175
- CDC42 (cell division cycle 42): green, (monoallelic; Neonatal-onset cytopaenia with dyshaematopoiesis; autoinflammation) PMID:31601675 PMID:32303876
- CDCA7: green, (biallelic; Immunodeficiency-centromeric instability-facial anomalies syndrome 3, MIM#	616910) PMID:26216346
- CDIN1 (CDAN1 interacting nuclease 1): green, (biallelic; Dyserythropoietic anemia, congenital, type Ib, MIM#	615631) PMID:23716552 PMID:32293259
- CEBPE: green, (biallelic; Specific granule deficiency, MIM# 245480) PMID:10359588 PMID:11313242 | amber, (biallelic; Immunodeficiency 108 with autoinflammation , MIM#	260570)
- CERT1: green, (monoallelic; Neurodevelopmental disorder with hypotonia, speech delay, and dysmorphic facies (MIM#616351))
- CFB (complement factor B): green, (both monoallelic and biallelic; complement factor b deficiency MONDO:0014255; Atypical hemolytic-uremic syndrome with B factor anomaly MONDO:0013042) PMID:33165708 PMID:24152280
- CFD: green, (unknown)
- CFH: green, (unknown)
- CFHR1: green, (both monoallelic and biallelic) PMID:20301541 PMID:32424742
- CFHR2: green, (both monoallelic and biallelic; C3 glomerulopathy; C3G) PMID:24334459 PMID:23728178
- CFHR3: green, (both monoallelic and biallelic; {Hemolytic uremic syndrome, atypical, susceptibility to}, MIM# 235400) PMID:20301541 PMID:32424742
- CFHR4: red, (unknown)
- CFHR5: green, (monoallelic; Nephropathy due to CFHR5 deficiency, MIM# 614809)
- CFI: green, (unknown)
- CFP: green, (unknown)
- CFTR: green, (biallelic; Cystic fibrosis, MIM#	219700)
- CHD7: green, (monoallelic; CHARGE syndrome MIM# 214800; Hypogonadotropic hypogonadism 5 with or without anosmia MIM# 612370) PMID:15300250 PMID:26551301
- CHUK: green, (biallelic; Combined immunodeficiency, MONDO:0015131, CHUK-related) PMID:34533979
- CIB1: green, (biallelic; Epidermodysplasia verruciformis 3	618267; HPV infections and cancer of the skin) PMID:30068544; (biallelic; Epidermodysplasia verruciformis 3, MIM#	618267; HPV infections and cancer of the skin) PMID:30068544
- CIITA: green, (biallelic; Bare Lymphocyte Syndrome, type II, complementation group A MIM# 209920; varied ID) PMID:8402893 PMID:9099848
- CLCN7: green, (biallelic; Osteopetrosis, autosomal recessive 4 MIM#611490) PMID:11207362 PMID:15231021
- CLPB: green, (both monoallelic and biallelic (but biallelic mutations cause a more severe disease form); 3-methylglutaconic aciduria, type VII, with cataracts, neurologic involvement and neutropaenia, MIM# 616271; 3-methylglutaconic aciduria, type VIIB, autosomal r); (both monoallelic and biallelic; 3-methylglutaconic aciduria, type VII, with cataracts, neurologic involvement and neutropaenia, MIM# 616271; Neutropenia, severe congenital, 9, autosomal domina) PMID:25597510 PMID:34140661
- COL7A1: red, (biallelic; Epidermolysis bullosa dystrophica, AR, MIM# 226600) PMID:27537055 PMID:25058236
- COPA (coat protein complex I subunit alpha): green, (monoallelic; Autoimmune interstitial lung, joint, and kidney disease, MIM 616414) PMID:31455335 PMID:30804679
- COPG1: amber, (biallelic; Immunodeficiency 128, MIM# 620983)
- COPZ1: amber, (biallelic; Neutropenia, severe congenital, 12, autosomal recessive, MIM# 621439) PMID:39642330
- CORO1A: green, (biallelic; Immunodeficiency 8, MIM# 615401) PMID:25073507 PMID:2352248
- CR2: green, (biallelic; Immunodeficiency, common variable, 7, MIM# 614699) PMID:22035880 PMID:26325596
- CRACR2A: red, (biallelic; primary immunodeficiency disease, MONDO:0003778, CRACR2A-associated; late onset combined immunodeficiency)
- CSF2RA: green, (biallelic; Surfactant metabolism dysfunction, pulmonary, 4 MIM#300770) PMID:18955567 PMID:18955570
- CSF2RB: green, (biallelic; Surfactant metabolism dysfunction, pulmonary, 5 MIM#614370) PMID:7568173 PMID:21075760
- CSF3: amber, (biallelic; autosomal recessive severe congenital neutropenia MONDO:0028226) PMID:42358053 PMID:37612131
- CSF3R: green, (biallelic; Neutropaenia, severe congenital, 7, autosomal recessive, MIM#	617014) PMID:24753537 PMID:26324699; (biallelic; Neutropaenia, severe congenital, 7, autosomal recessive, MIM# 617014) PMID:24753537 PMID:26324699
- CTC1: green, (biallelic; Cerebroretinal microangiopathy with calcifications and cysts, MIM# 612199) PMID:22267198 PMID:22387016
- CTLA4: green, (monoallelic; Autoimmune lymphoproliferative syndrome, type V, MIM# 616100) PMID:25213377 PMID:25329329; (monoallelic; Immune dysregulation with autoimmunity, immunodeficiency, and lymphoproliferation MIM#616100; autoimmune lymphoproliferative syndrome due to CTLA4 haploinsuffic) PMID:39060684 PMID:38302222; (unknown)
- CTNNBL1: amber, (biallelic; common variable immunodeficiency MONDO:0015517) PMID:23343763 PMID:32484799
- CTPS1: green, (biallelic; Immunodeficiency 24, MIM#	615897; Recurrent/chronic bacterial and viral infections (EBV, VZV)) PMID:24870241; (biallelic; Immunodeficiency 24, MIM# 615897; Recurrent/chronic bacterial and viral infections (EBV, VZV)) PMID:24870241
- CTSC: green, (biallelic; Papillon-Lefevre syndrome, MIM# 245000) PMID:25244098
- CXCR2: green, (biallelic; WHIM syndrome 2	619407) PMID:24777453
- CXCR4: green, (monoallelic; WHIM syndrome 1, MIM# 193670) PMID:12692554 PMID:15536153; (unknown) | amber, (monoallelic; WHIM syndrome, MIM# 193670) PMID:12692554
- CYBA: green, (unknown); (biallelic; Chronic granulomatous disease 4, autosomal recessive, MIM# 233690; MONDO:0009308) PMID:2770793
- CYBB: green, (unknown); (x-linked; Chronic granulomatous disease, X-linked, MIM# 306400) PMID:2556453 PMID:1710153
- CYBC1: green, (biallelic; Chronic granulomatous disease 5, autosomal recessive, MIM#	618935) PMID:30361506 PMID:30312704 | amber, (biallelic; Chronic granulomatous disease)
- DBF4: red, (biallelic; severe congenital neutropenia MONDO:0018542) PMID:36841265
- DBR1: green, (biallelic; encephalitis, acute, infection (viral)-induced, susceptibility to, 11 MONDO:0030334) PMID:39023559 PMID:29474921; (biallelic; {Encephalitis, acute, infection (viral)-induced, susceptibility to, 11}, MIM# 619441; Viral infections of the brainstem) PMID:29474921
- DCLRE1B (DNA cross-link repair 1B): green, (biallelic; Dyskeratosis congenita, autosomal recessive 8, MIM# 620133) PMID:10699141 PMID:20479256 | red, (unknown; Dyskeratosis congenita and Hoyeraal-Hreidarsson (HH) syndrome) PMID:20479256 PMID:21647296
- DCLRE1C: green, (biallelic; Severe combined immunodeficiency due to DCLRE1C deficiency, MONDO:0011225)
- DDX41: green, (monoallelic; {Myeloproliferative/lymphoproliferative neoplasms, familial (multiple types), susceptibility to} MIM#	616871)
- DEF6: green, (biallelic; Immunodeficiency 87 and autoimmunity, MONDO:0030457) PMID:31308374 PMID:32562707
- DIAPH1: green, (biallelic; Progressive microcephaly-seizures-cortical blindness-developmental delay syndrome, MONDO:0014714; Combined Immune deficiency)
- DKC1: green, (x-linked; Dyskeratosis congenita, X-linked 305000; Hoyeraal-Hreidarsson Syndrome) PMID:31269755 PMID:26951492; (x-linked; Dyskeratosis congenita, X-linked MIM# 305000; Bone marrow failure, pulmonary & hepatic fibrosis, nail dystrophy, leukoplakia, reticulate skin pigmentation) PMID:9590285 PMID:24914498; (x-linked; Dyskeratosis congenita, X-linked, MIM# 305000) PMID:21284747
- DMRT2: amber, (biallelic; Spondylocostal dysostosis 7, autosomal recessive, MIM# 621523) PMID:29681102
- DNAJC17 (DnaJ heat shock protein family (Hsp40) member C17): amber, (biallelic; Inborn error of immunity, MONDO:0003778, DNAJC17-related)
- DNAJC21 (DnaJ heat shock protein family (Hsp40) member C21): green, (biallelic; Bone marrow failure syndrome 3, MIM#	617052; Short stature) PMID:29700810 PMID:28062395; (biallelic; Bone marrow failure syndrome 3, MIM#	617052) PMID:29700810 PMID:28062395
- DNASE1L3: green, (biallelic; Systemic lupus erythematosus 16, MIM#	614420) PMID:22019780 PMID:30008451
- DNASE2: green, (biallelic; Autoinflammatory-pancytopaenia syndrome, MIM# 619858) PMID:29259162 PMID:31775019; (biallelic; Autoinflammatory-pancytopenia syndrome, MIM#619858)
- DNMT3B (DNA methyltransferase 3 beta): green, (biallelic; Immunodeficiency-centromeric instability-facial anomalies syndrome 1 MIM# 242860; facial dysmorphic features) PMID:20587527 PMID:10555141; (unknown)
- DOCK11: green, (x-linked; Autoimmune disease with immune dysregulation, X-linked (ADMIDX), MIM#301109; Inflammatory bowel disease); (x-linked; Autoimmune disease with immune dysregulation, X-linked (ADMIDX), MIM#301109) PMID:36952639
- DOCK2: green, (monoallelic; Inborn error of immunity, MONDO:0003778, DOCK2-related) PMID:41654261; (biallelic; Immunodeficiency 40 MIM# 616433; T/B-cell lymphopaenia) PMID:26083206 PMID:29204803 | amber, (monoallelic; Genetic hemophagocytic lymphohistiocytosis MONDO:0015541)
- DOCK8: green, (biallelic; Hyper-IgE recurrent infection syndrome, autosomal recessive MIM# 243700; T cell Lymphopaenia) PMID:19776401 PMID:20622910; (unknown)
- DPP9: green, (biallelic; hatipoglu immunodeficiency syndrome MONDO:0957229) PMID:36112693; (both monoallelic and biallelic; Autoinflammatory syndrome MONDO:0019751, DPP9-related; recurrent fevers)
- DSG1: green, (biallelic; severe dermatitis-multiple allergies-metabolic wasting syndrome	MONDO:0014218) PMID:23974871 PMID:32126589
- DUOX2: green, (biallelic; Inflammatory bowel disease, MONDO:0005265, DUOX2-related) PMID:27373512
- DUOXA1: amber, (monoallelic; Inborn error of immunity, MONDO:0003778) PMID:29650690 PMID:39988947
- DUT: green, (biallelic; Bone marrow failure and diabetes mellitus syndrome (MIM#620044)) PMID:28073829 PMID:35611808
- EFL1: green, (biallelic; Shwachman-Diamond syndrome 2, MIM#	617941) PMID:28331068 PMID:31151987; (biallelic; Shwachman-Diamond syndrome 2, MIM# 617941) PMID:28331068 PMID:31151987
- EGFR: green, (biallelic; Inflammatory skin and bowel disease, neonatal 2, MONDO:0014481)
- ELANE (elastase, neutrophil expressed): green, (monoallelic; Neutropaenia, severe congenital 1, autosomal dominant, MIM# 202700) PMID:19036076 PMID:3124897; (monoallelic; Neutropaenia, severe congenital 1, autosomal dominant, MIM# 202700; Neutropaenia, cyclic, MIM# 162800) PMID:10581030 PMID:11001877; (monoallelic; Neutropenia, cyclic MIM#162800) PMID:33968054 PMID:3124897
- ELF4 (E74 like ETS transcription factor 4): green, (x-linked; Autoinflammatory syndrome, familial, X-linked, Behcet-like 2 (MIM#301074)); (x-linked; Autoinflammatory syndrome, familial, X-linked, Behcet-like 2 (MIM#301074)) PMID:35748970
- EPCAM: amber, (biallelic; Diarrhea 5, with tufting enteropathy, congenital, MIM# 613217) PMID:27302973
- EPG5: green, (biallelic; Vici syndrome, MIM# 242840) PMID:23222957 PMID:26917586
- ERBIN: amber, (monoallelic; Combined immunodeficiency, MONDO:0015131, ERBIN-related; Recurrent respiratory infections) PMID:28126831
- ERCC4: green, (biallelic; Fanconi anemia, complementation group Q, MIM# 615272) PMID:23623386
- ERCC6L2: green, (biallelic; Bone marrow failure syndrome 2, MIM#	615715) PMID:24507776 PMID:27185855
- ERG: green, (monoallelic; Myelodysplasia syndrome, MONDO:0018881, ERG-related) PMID:38991192
- ERN1 (endoplasmic reticulum to nucleus signaling 1): red, (monoallelic; Immune dysregulation)
- ETV6: green, (monoallelic; Thrombocytopenia 5, MIM#	616216) PMID:25581430 PMID:25807284
- EXTL3: green, (biallelic; Immunoskeletal dysplasia with neurodevelopmental abnormalities, MIM#	617425) PMID:28132690 PMID:28148688
- F12: green, (monoallelic; Angioedema, hereditary, 3, MIM# 610618) PMID:26193639 PMID:16638441
- FAAP100: green, (biallelic; Fanconi anemia, complementation group X, MIM# 621258) PMID:40244696 PMID:40232843
- FAAP24: red, (biallelic; Immunodeficiency-associated lymphoproliferative disease, MONDO:0020083, FAAP24-related) PMID:27473539
- FADD: green, (biallelic; FADD-related immunodeficiency MONDO:0013408) PMID:21109225 PMID:25794656
- FANCA: green, (biallelic; Fanconi anaemia, complementation group A, MIM# 227650; MONDO:0009215) PMID:10094191
- FANCB: green, (x-linked; Fanconi anaemia, complementation group B, MIM# 300514) PMID:15502827
- FANCC (FA complementation group C): green, (biallelic; Fanconi anemia, complementation group C, MIM# 227645; MONDO:0009213) PMID:31044565 PMID:30792206
- FANCD2: green, (biallelic; Fanconi anaemia, complementation group D2, MIM# 227646; MONDO:0009214) PMID:17436244

Panel: Immunological disorders_SuperPanel
Parent terms: is a Immunological disorders
